hippocampus development
Sus scrofa, Gene Ontology annotations

The progression of the hippocampus over time from its initial formation until its mature state.

Identifier: GO:0021766
Synonyms: hippocampal formation development
Parent terms: is a animal gross anatomical part developmental process; part of pallium development; part of limbic system development
Child terms with annotated genes: dentate gyrus development (5)
Aspect: biological process
Evidence codes: IEA electronic annotation; ISS sequence or structural similarity

Genes annotated directly (1):
- SCT (secretin): involved in, ISS; IEA

Genes annotated directly: involved in, IEA (8):
KCNA1, KIF14, MDK, MFSD2A, OGDH, SEMA6B, TSKU, UQCRQ

Further genes annotated to more specific terms (4):
NEUROD1 FXR1 TMEM108 PROX1
